Organism: Mus musculus (genes given as human orthologs)
Source: Harmonizome dataset MPO Gene-Phenotype Associations
Set type: phenotype
Association: gene-phenotype associations from phenotyping studies of knockout mice
Measurement: association by various assays depending on phenotype

Genes (21):
ATP2A2, ATP2C1, AURKB, CD34, CDK11A, CYLD, EGR1, ERRFI1, GSTP1, KRAS, KRT14, KRT9, MAPKAPK5, PAQR3, PPARD, PRKCA, PRKCH, SFN, TNFRSF1A, TNFRSF1B, TP53

Gene list: increased skin papilloma incidence
Link: http://www.informatics.jax.org/searches/Phat.cgi?id=MP:0002051
